Organism: Schizosaccharomyces pombe
Source: Gene Ontology annotations
Aspect: biological process
Evidence codes: IBA biological aspect of ancestor; IDA direct assay

Genes annotated directly (1):
- gas4 (1,3-beta-glucanosyltransferase Gas4): involved in, IDA PMID:18410286; IBA

Further genes annotated to more specific terms (1):
- bgs2 (spore wall 1,3-beta-glucan synthase catalytic subunit Bgs2)

GO term: ascospore wall beta-glucan biosynthetic process
The chemical reactions and pathways resulting in the formation of beta-glucans, compounds composed of glucose residues linked by beta-D-glucosidic bonds, found in the walls of ascospores.
Identifier: GO:0034412
Synonyms: ascospore wall beta-glucan anabolism; ascospore wall beta-glucan biosynthesis; ascospore wall beta-glucan formation; ascospore wall beta-glucan synthesis
Parent terms: is a ascospore wall beta-glucan metabolic process; is a fungal-type cell wall beta-glucan biosynthetic process
Child terms with annotated genes: ascospore wall (1->3)-beta-D-glucan biosynthetic process (1)
